presumptive wing vein L1
Drosophila melanogaster, Alliance of Genome Resources curated wild-type expression

Region of the wing pouch that will develop into wing vein L1.

Identifier: FBbt:00046009
Synonyms: L1 provein
Parent terms: is a presumptive wing vein

Genes expressed here (4):
- ara (araucan): (third instar larval stage, RNA in situ) PMID:8620542
- caup (caupolican): (third instar larval stage, RNA in situ) PMID:8620542
- Delta (delta): (wandering third instar larval stage, immunohistochemistry) PMID:15073155
- hbs (hibris): (third instar larval stage, immunohistochemistry) PMID:11684662; (third instar larval stage, RNA in situ) PMID:11684662
